Organism: Homo sapiens
Source: Enrichr library DSigDB
Set type: genes related to a drug: targets, kinase assay hits, perturbation signatures and literature links
Resource: http://tanlab.ucdenver.edu/DSigDB/DSigDBv1.0/

Genes (45):
MPHOSPH8, AKT1, CALCA, MAPT, MAPK8, HSD17B10, ICAM1, TNF, PPP1R12A, BAZ2B, HPGD, CYP1A2, CXCL8, GFER, GMNN, MAPK3, ALDH1A1, RGS4, MAP3K7, TIMP1, TDP1, IDH1, CYP2C19, IL6, GLS,
CASP3, CYP2D6, TRPV1, CALCB, CYP2C9, KDM4A, AR, PAFAH1B2, IL1B, EHMT2, MUC5AC, DRD1, MMP1, STK33, HSP90AA1, CBX1, ALOX15B, KDM4E, MAPK1, CYP3A4

Set: capsazepine CTD 00002764
